Van Esch-O'Driscoll syndrome
Xenopus tropicalis, Alliance of Genome Resources disease annotations

A syndromic X-linked intellectual disability characterized by variable degrees of intellectual disability, moderate to severe short stature, microcephaly, hypogonadism, and variable congenital malformations that has material basis in hemizygous mutation in the POLA1 gene on chromosome Xp22.1-p21.3.

Identifier: DOID:0111840
Synonyms: MENTAL RETARDATION, X-LINKED, SYNDROMIC, VAN ESCH-O'DRISCOLL TYPE; MRXSVEOD; VEODS; X-LINKED INTELLECTUAL DISABILITY, VAN ESCH TYPE
Parent terms: is a syndromic X-linked intellectual disability; is a X-linked recessive disease
Evidence codes: IEA electronic annotation

Associated genes (1):
- pola1 (polymerase (DNA directed), alpha 1, catalytic subunit): implicated via orthology, IEA based on POLA1 (Hsa)
